# carboxyl- or carbamoyltransferase activity

Organism: Macaca mulatta
Source: Gene Ontology annotations
Aspect: molecular function
Evidence codes: IEA electronic annotation

Catalysis of the transfer of a carboxyl- or carbamoyl group from one compound (donor) to another (acceptor).

Genes annotated directly (3):
- CAD (carbamoyl-phosphate synthetase 2, aspartate transcarbamylase, and dihydroorotase): enables, IEA
- LOC698302 (ornithine transcarbamylase, mitochondrial-like): enables, IEA
- OTC (ornithine transcarbamylase): enables, IEA

Identifier: GO:0016743
Synonyms: carboxyl- and carbamoyltransferase activity
Parent terms: is a transferase activity, transferring one-carbon groups
Child terms with annotated genes: aspartate carbamoyltransferase activity (1); ornithine carbamoyltransferase activity (2)
